Term: pilomatrixoma
Species: Homo sapiens
Database: DISEASES (Jensen lab), knowledge channel; confidence from 1 to 5
Description: A tumor composed of cells resembling those of the hair matrix, which undergo 'mummification' and may calcify. It is a relatively uncommon tumor, which may occur at any age from infancy. The majority of patients are under 20, and females are affected more than males. The lesion is usually a solitary deep dermal or subcutaneous tumor 3-30 mm in diameter, situated in the head, neck, or upper extremity. (From Rook et al., Textbook of Dermatology, 4th ed, p2401)
Identifier: DOID:5374
Synonyms: benign pilomatricoma; benign pilomatrixoma; Calcifying Epithelioma of Malherbe; Epithelioma Calcificans Of Malherbe; Malherbe calcifying epithelioma; pilomatricoma
Parent terms: is a hair follicle neoplasm; is a Basal Cell Neoplasms

Genes annotated directly (1):
- CTNNB1 (catenin beta 1): confidence 5, MedlinePlus
